# site of polarized growth

Organism: Schizosaccharomyces pombe
Source: Gene Ontology annotations
Aspect: cellular component
Evidence codes: IBA biological aspect of ancestor; IDA direct assay; IEA electronic annotation

Any part of a cell where non-isotropic growth takes place.

Genes annotated directly (11):
- scd2 (Cdc42 GTPase complex scaffold subunit Scd2): located in, IEA
- bgs3 (cell wall 1,3-beta-glucan synthase catalytic subunit Bgs3): is active in, IDA PMID:12582133
- pom1 (DYRK family cell polarity protein kinase Pom1): is active in, IDA PMID:11230130
- spa2 (GTPase-activating protein): is active in, IBA | located in, IDA PMID:40931936; IEA
- bgs4 (cell wall and secondary septum 1,6 branched 1,3-beta-glucan synthase catalytic subunit Bgs4): is active in, IDA PMID:15615781
- gas1 (1,3-beta-glucanosyltransferase Gas1): located in, IDA PMID:21124977; IEA
- scd1 (RhoGEF Scd1): is active in, IDA PMID:12972551
- gas2 (1,3-beta-glucanosyltransferase Gas2): located in, IDA PMID:21124977; IEA
- pal1 (protein Pal1): is active in, IDA PMID:15975911
- cdc42 (Rho family GTPase Cdc42): is active in, IDA PMID:25837586 | located in, IEA
- act1 (actin): located in, IEA

Genes annotated directly: is active in, IBA (7):
- abp1 (cofilin/tropomyosin family protein abp1)
- shd1 (Sla1 family protein Shd1)
- rga2 (putative Rho-type GTPase-activating protein Rga2)
- bzz1 (diacylglycerol-binding protein Bzz1)
- rga3 (Rho-type GTPase-activating protein Rga3)
- rga4 (Rho-type GTPase-activating protein Rga4)
- rga7 (Rho-type GTPase-activating protein Rga7)

Further genes annotated to more specific terms (74):
- acp1 (F-actin-capping protein alpha subunit)
- acp2 (F-actin-capping protein beta subunit acp2)
- agn1 (cell wall glucan endo-1,3-alpha-glucosidase Agn1)
- agn2 (glucan endo-1,3-alpha-glucosidase Agn2)
- ags1 (cell wall alpha-1,3-glucan synthase Ags1)
- arc5 (ARP2/3 actin-organizing complex subunit Arc5)
- bgs1 (primary septum and spore wall linear 1,3-beta-glucan synthase catalytic subunit Bgs1)
- cam1 (calmodulin)
- cam2 (myosin I light chain Cam2)
- cap1 (adenylyl cyclase-associated protein Cap1)
- cdc12 (cytokinetic formin Cdc12)
- cdc15 (F-BAR domain protein Cdc15)
- cdc3 (profilin)
- cdc8 (tropomyosin)
- crn1 (coronin Crn1)
- dip1 (endocytosis protein Dip1)
- dis2 (type 1 serine/threonine-protein phosphatase catalytic subunit Dis2)
- dma1 (mitotic spindle checkpoint ubiquitin ligase Dma1)
- dni1 (tetraspan protein, claudin Dni1)
- dni2 (claudin-like protein Dni2)
- ede1 (EPS15 repeat-containing family actin cortical patch component protein)
- end4 (clathrin adaptor End4)
- eng1 (cell septum surface endo-1,3-beta-glucanase Eng1)
- eng2 (endo-1,3(4)-beta-glucanase)
- exg1 (cell wall glucan 1,6-beta-glucosidase Exg1)
- exg2 (glucan glucosidase exg2)
- exg3 (cell wall glucan 1,3-beta-glucosidase Exg3)
- exo70 (exocyst complex subunit Exo70)
- exo8 (exocyst complex subunit Exo84)
- fhn1 (eisosome assembly protein Fhn1)
- for3 (formin For3)
- fus1 (formin Fus1)
- gef1 (RhoGEF for Cdc42 (Gef1))
- gpa1 (G-protein alpha subunit)
- gtb1 (gamma-tubulin)
- hhp2 (serine/threonine protein kinase (CK1 family) Hhp2)
- hob1 (BAR adaptor protein Hob1)
- hob3 (BAR adaptor protein Hob3)
- kin1 (MARK/PAR-1 kinase Kin1)
- knk1 (AAA family ATPase)
- mac1 (protein Mac1)
- mam1 (M-factor transmembrane transporter Mam1)
- mam3 (cell surface adhesion protein for conjugation Mam3)
- map3 (pheromone M-factor receptor Map3)
- map4 (agglutination protein Map4)
- meu17 (glucan-alpha-1,4-glucosidase)
- mor2 (morphogenesis protein Mor2)
- mug33 (protein mug33)
- myo1 (myosin I myo1)
- myo51 (myosin type V)
- myo52 (myosin type V)
- orb6 (serine/threonine protein kinase Orb6)
- prm1 (conjugation protein Prm1)
- ras1 (GTPase Ras1)
- rax2 (cell polarity factor Rax2)
- rga8 (putatiRho-type GTPase-activating protein Rga8)
- rgf1 (RhoGEF family guanine nucleotide exchange factor Rgf1)
- rho1 (Rho family GTPase Rho1)
- rho2 (Rho family GTPase Rho2)
- rng9 (protein Rng9)
- sec3 (exocyst complex subunit Sec3)
- sec6 (exocyst complex subunit Exo3)
- sec8 (exocyst complex subunit Exo4)
- ssp1 (calcium/calmodulin-dependent (CaMKK) protein kinase Ssp1)
- ste6 (RasGEF Ste6)
- ste7 (meiosis specific arrestin family membrane adaptor Ste7)
- tea1 (cell end marker Tea1)
- tea4 (tip elongation aberrant protein Tea4)
- trs120 (TRAPP complex subunit Trs120)
- twf1 (twinfilin)
- vrp1 (verprolin)
- wsp1 (actin assembly factor)
- ypt2 (GTPase Ypt2)
- ypt3 (Rab11 family GTPase Ypt3)

Identifier: GO:0030427
Parent terms: is a cellular anatomical structure
Child terms with annotated genes: growing cell tip (42); mating projection tip (52)
